Organism: Homo sapiens
Source: Enrichr library TRANSFAC and JASPAR PWMs
Set type: genes with a predicted binding motif of a transcription factor near the promoter
Resource: http://jaspar.genereg.net/html/DOWNLOAD/

Genes (2676):
DELEC1, SEPTIN14, MARCHF5, SEPTIN7, MARCHF8, A1CF, AAAS, AADACL2, AAK1, ABCA10, ABCA12, ABCA6, ABCB1, ABCC1, ABCC10, ABCF1, ABHD12, ABHD12B, ABHD17B, ABHD6, ABI1, ABITRAM, ABLIM1, ACACA, ACAD10,
ACAD8, ACADS, ACBD5, ACCSL, ACIN1, ACKR1, ACKR3, ACKR4, ACOT12, ACOT7, ACOT9, ACRBP, ACRV1, ACSL3, ACSL5, ACSM2A, ACSM2B, ACTA1, ACTG2, ACTR3C, ACTRT1, ACVR1B, ACVR1C, ACVR2B, ADAM18,
ADAM19, ADAM2, ADGRB3, ADH1A, ADIPOR1, ADPRHL1, ADRA2A, ADSS2, AFF1, AFG2A, AFG2B, AFP, AGA, AGAP1, AGAP11, AGBL2, AGFG1, AGPAT2, AGTR1, AHNAK2, AHR, AHSA1, AIMP2, AJUBA, AK1,
AKAP11, AKAP19, AKAP7, AKR1B1, AKR1B15, AKR1C2, AKR1C3, AKR1C4, AKR1D1, AKR7A2, ALB, ALDH1A3, ALDH3B2, ALDH6A1, ALDH9A1, ALG9, ALKBH3, ALKBH8, ALOX12B, ALOX15, ALOX5AP, AMELY, AMFR, AMMECR1, AMN,
AMT, ANAPC13, ANAPC15, ANGPT2, ANGPT4, ANGPTL7, ANKEF1, ANKFN1, ANKRD20A2P, ANKRD28, ANKRD40, ANKRD50, ANKS1B, ANKS4B, ANLN, ANO2, ANO6, ANOS1, AOC1, AOC3, AOPEP, AP1S2, AP3M1, APBB3, APCDD1L,
APCS, APEX1, APOBR, APP, APRG1, APRT, AQP1, AQP11, AQP2, ARF5, ARHGAP12, ARHGAP23, ARHGAP25, ARHGAP26, ARHGAP29, ARHGAP36, ARHGAP42, ARHGAP44, ARHGEF33, ARHGEF9, ARID5B, ARL13A, ARL13B, ARL14, ARL4A,
ARL6, ARMC8, ARMCX1, ARMCX5, ARMCX5-GPRASP2, ARPC4, ARPP21, ARSF, ARSG, ASAH1, ASB12, ASB13, ASB15, ASB7, ASRGL1, ASTN1, ASTN2, ASXL3, ASZ1, ATF3, ATF7, ATF7IP2, ATOH7, ATP10B, ATP11A,
ATP1A1, ATP2A2, ATP2B2, ATP2C1, ATP5MC2, ATP5PF, ATP5PO, ATP6V0A1, ATP6V0D2, ATP6V1B2, ATP6V1C1, ATP6V1G3, ATRNL1, ATXN1L, ATXN3L, AURKA, AVPR1A, B3GALT1, B3GAT2, B3GNT2, B3GNT5, B4GALT3, BACE1, BAG2, BAG5,
BAIAP2, BAIAP2L1, BAMBI, BANK1, BBS5, BCAS3, BCHE, BCKDHA, BCL2A1, BCL2L14, BCL2L2, BCL2L2-PABPN1, BDKRB2, BDNF, BEND2, BEND7, BEX4, BFAR, BHMT2, BICD2, BICDL2, BIN2, BIRC3, BIRC5, BIRC8,
BLNK, BLTP2, BLVRA, BLZF1, BMP10, BMP15, BMP5, BMS1, BNIPL, BOK, BORCS5, BORCS6, BPI, BPIFA1, BPIFB1, BPIFB4, BRAP, BRD7, BRIX1, BRWD3, BTBD3, BTBD8, BTBD9, BTG1, BTG4,
BTK, BTN2A1, BTN3A1, BTN3A3, BTNL8, BTRC, BUB3, BYSL, C10orf53, C10orf88, C11orf42, C11orf52, C11orf71, C12orf71, C12orf75, C15orf32, C15orf40, C17orf100, C17orf78, C1D, C1GALT1, C1orf115, C1ORF15-NBL1, C1orf74, C1QL3,
C1QL4, C1QTNF1, C1QTNF7, C20orf144, C21orf91, C22orf42, C4orf17, C4orf36, C4orf46, C5orf58, C5orf63, C6orf118, C6orf58, C8A, C9orf152, C9orf57, CA3, CAB39, CACNA1C, CACNA2D2, CADPS, CALB1, CALCR, CALD1, CALHM6,
CALML4, CAMK1G, CAMK2N1, CAMSAP3, CANX, CAPN2, CAPN3, CAPN6, CARD18, CARD8, CARMIL1, CARNS1, CARTPT, CASP12, CASP4, CASQ2, CASS4, CATSPER3, CATSPERE, CBL, CBLB, CBX5, CCDC110, CCDC112, CCDC13,
CCDC14, CCDC141, CCDC149, CCDC159, CCDC17, CCDC174, CCDC180, CCDC27, CCDC28A, CCDC33, CCDC39, CCDC40, CCDC47, CCDC57, CCDC60, CCDC77, CCDC85A, CCDC88A, CCL1, CCL14, CCL15, CCL19, CCL23, CCL4, CCL4L1,
CCL4L2, CCM2, CCNP, CCP110, CCPG1, CCR2, CCR5, CCR6, CCT2, CCT8, CCZ1, CCZ1B, CD101, CD14, CD1B, CD1E, CD2, CD207, CD226, CD247, CD300C, CD300E, CD300LB, CD36, CD37,
CD3D, CD3E, CD3G, CD44, CD46, CD53, CD69, CD83, CD84, CD86, CD8A, CD93, CDADC1, CDC14B, CDC20, CDC42SE1, CDC45, CDC7, CDH12, CDH23, CDH8, CDHR1, CDHR3, CDHR4, CDK1,
CDK12, CDK5RAP3, CDK6, CDKL5, CDKN1A, CDON, CDR1, CDT1, CDX2, CEACAM21, CEBPZ, CELF1, CENPC, CENPE, CENPF, CENPO, CENPW, CEP128, CEP164, CEP57L1, CEP68, CEP76, CEP78, CEP85, CEP85L,
CERKL, CERS6, CERT1, CFAP126, CFAP20, CFAP206, CFAP221, CFAP276, CFAP44, CFAP47, CFH, CFHR3, CFL2, CFLAR, CGA, CGAS, CGB7, CGREF1, CHAC2, CHCHD1, CHD1L, CHD7, CHD8, CHDH, CHGA,
CHIC1, CHMP4A, CHMP7, CHODL, CHP2, CHPF2, CHRFAM7A, CHRM2, CHRM5, CHRNA5, CHRNB2, CHST4, CHST7, CHST9, CIAO2A, CIAPIN1, CIDEA, CIMAP2, CLDN10, CLDN11, CLDN12, CLDN14, CLDN2, CLEC11A, CLEC12A,
CLEC12B, CLEC2D, CLEC5A, CLEC9A, CLLU1, CLN3, CLNK, CLRN1, CLRN3, CLU, CLVS1, CLVS2, CMPK1, CMTM7, CMTM8, CNBD1, CNGA3, CNGA4, CNPY2, CNTF, CNTN6, COA1, COA5, COASY, COG8,
COL11A1, COL11A2, COL15A1, COL17A1, COL1A1, COL21A1, COL25A1, COL28A1, COL3A1, COL4A5, COL8A1, COLEC10, COLGALT2, COLQ, COMMD2, COMMD8, COPA, CORIN, COX15, COX18, COX7A2, COX7B2, COX7C, COXFA4, CPA3,
CPA5, CPB2, CPNE3, CPXCR1, CR1, CRACR2A, CRCT1, CREBL2, CREM, CRH, CRHR1, CRHR2, CRIP1, CRISP1, CRP, CRTAP, CRTC2, CRYZ, CS, CSMD3, CSN1S1, CSNK1G2, CSPG5, CSRNP3, CSRP3,
CST7, CSTA, CSTF2, CTAGE4, CTLA4, CTNNA1, CTPS1, CTSE, CTXN2, CTXN3, CUL2, CUL3, CUL4B, CUL9, CWC22, CXADR, CXCL11, CXCL2, CXCL9, CXorf38, CXorf65, CYB561, CYB561D1, CYB5R1, CYBC1,
CYBRD1, CYLC2, CYP11A1, CYP1A2, CYP2B6, CYP2S1, CYP3A4, CYP3A43, CYP3A7, CYP4F2, CYP4Z1, CYRIB, CYSLTR1, CYSLTR2, CYTL1, CYYR1, DAB2, DACH1, DACH2, DAOA, DAP, DAPL1, DAPP1, DARS1, DAW1,
DAZ4, DBF4B, DBNDD2, DBNL, DCAF10, DCAF12L1, DCAF17, DCK, DCLK2, DCP2, DCPS, DCTD, DCTN1, DCTN2, DCX, DDX1, DDX11, DDX31, DDX3Y, DDX52, DDX60L, DECR1, DEDD, DEFA6, DEFB103A,
DEFB103B, DEFB121, DEFB132, DEGS2, DENND10, DENND4C, DEPDC5, DERL1, DGAT2, DGCR2, DGKH, DHODH, DHRS7, DHRS9, DHX34, DHX40, DICER1, DIDO1, DIO2, DIRAS3, DIS3, DISC1, DLC1, DLEC1, DLEU7,
DLG4, DLGAP1, DLX2, DLX5, DMBX1, DMD, DMKN, DMRT1, DMRTA1, DMTN, DMXL2, DNAAF2, DNAAF6, DNAH17, DNAH2, DNAH9, DNAI7, DNAJB12, DNAJB2, DNAJC19, DNAJC5, DNAJC5B, DNAJC7, DNHD1, DNM3,
DNMT3B, DOCK10, DOCK5, DOP1A, DPF3, DPH5, DPP10, DRD3, DSC1, DSCC1, DSG4, DSPP, DSTYK, DTHD1, DTNA, DTNB, DTNBP1, DUSP19, DUSP22, DYNC1LI1, DYNC1LI2, DYNC2I1, DYNLRB2, DYRK4, DZIP1,
DZIP1L, EAF1, EBF4, EBI3, ECM1, ECT2, EDDM3B, EDEM3, EDIL3, EDN2, EED, EEF2K, EFCAB3, EFCAB5, EFCAB6, EFNA3, EGF, EGFLAM, EGR1, EIF1B, EIF2B1, EIF2D, EIF3C, EIF3E, EIF4G1,
EIF4G3, EIF5A, ELF2, ELFN1, ELK3, ELOA, ELP3, ELP4, EMC9, EME1, EML4, ENOSF1, ENTHD1, ENTR1, EPB41L2, EPB41L3, EPB42, EPC1, EPCIP, EPGN, EPHA3, EPHA5, EPHA6, EPHB6, EPN1,
EPS15, ERBB2, ERBB4, ERCC3, ERCC6L2, EREG, ERICH6B, ERMARD, ERMN, ERMP1, ERO1B, ERP44, ESR1, ESRRG, ESYT1, ETNK1, ETNPPL, ETS1, ETS2, ETV1, ETV5, EVA1A, EVI2A, EXOC3, EXOC6,
EXOSC5, EXOSC9, EXTL1, EYA1, EYA2, EYA4, F13A1, F2RL1, F2RL2, F9, FAABTP, FAAH2, FABP4, FABP6, FAM111A, FAM117B, FAM120AOS, FAM135A, FAM13A, FAM149A, FAM149B1, FAM156A, FAM156B, FAM161A, FAM162A,
FAM162B, FAM174A, FAM174B, FAM177B, FAM178B, FAM181B, FAM185A, FAM186B, FAM216B, FAM220A, FAM228A, FAM43A, FAM9A, FANCI, FANCL, FAR2, FAS, FASLG, FASTKD4, FASTKD5, FAT3, FBXL5, FBXO27, FBXO32, FBXO40,
FBXO42, FBXO8, FBXW7, FCER1A, FCF1, FCGR2A, FCRLB, FDX1, FECH, FEM1B, FERMT1, FEZF2, FFAR4, FGF12, FGF13, FGF2, FGF20, FGF23, FGF5, FGF8, FGFR2, FGL1, FHAD1, FHDC1, FHL1,
FHL2, FICD, FIP1L1, FKBP8, FKTN, FLRT3, FLVCR2, FMO1, FMO2, FMR1NB, FN3KRP, FNBP1L, FNDC3A, FOLR3, FOXB1, FOXC2, FOXI1, FOXL1, FOXN2, FOXO4, FOXP2, FPGT, FPGT-TNNI3K, FPR2, FREM1,
FREM2, FRG2C, FRMD7, FSAF1, FSCB, FSCN1, FSHB, FUT8, FXYD1, FYB1, FYN, FZD2, G6PC2, GABRA3, GABRA5, GABRA6, GABRB1, GABRD, GABRG1, GABRP, GABRR1, GALM, GALNT5, GALNT8, GALNTL5,
GALP, GANC, GAP43, GAPDHS, GARIN3, GAS2, GAS7, GASK1B, GATA3, GATB, GATC, GATM, GBA1, GBA3, GBP2, GBP5, GBP7, GC, GCC1, GCFC2, GCK, GCLC, GCM1, GCM2, GCNA,
GCSAM, GCSAML, GDE1, GDF3, GDPD2, GEMIN4, GEMIN8, GET4, GFM1, GFM2, GFRA3, GFRAL, GGH, GHITM, GIMAP5, GINM1, GJA9, GK5, GKN1, GKN2, GLB1L, GLI4, GLIPR1L1, GLOD4, GLP1R,
GLRB, GLS, GLYATL1, GLYR1, GM2A, GNA13, GNAI3, GNE, GNG11, GNL3L, GNLY, GOLGA1, GOLGA6L6, GOLGB1, GOLT1B, GOT2, GPAM, GPATCH4, GPC5, GPHN, GPR155, GPR171, GPR33, GPR61, GPR65,
GPR68, GPR85, GPRC6A, GPRIN3, GPX6, GRAMD1B, GRAMD1C, GRAMD2B, GRB10, GREM1, GRIA4, GRIK1, GRIK5, GRIP1, GRK4, GRM5, GRM7, GRM8, GRP, GRPEL2, GSAP, GSDME, GSTA3, GSTO2, GSX1,
GTF2E2, GTF2F2, GTF3C1, GTF3C4, GTSF1L, GUCA1A, GUCA2B, GUCD1, GUCY1A2, GXYLT1, GYPC, H1-5, H2AC17, H2AC6, H4C16, H6PD, HAGH, HAPLN4, HARBI1, HAS1, HAS3, HAUS1, HBG1, HBG2, HBQ1,
HDAC6, HDAC8, HDAC9, HDGF, HEATR1, HEATR3, HEBP1, HECTD2, HEMGN, HEPACAM2, HERC4, HES3, HESX1, HEXIM2, HFE, HGD, HGH1, HHLA2, HIKESHI, HINT1, HIPK4, HJV, HK3, HLA-DOB, HLA-DQB2,
HMCN1, HMGCL, HMGCS1, HMHB1, HMOX2, HNRNPL, HOXA2, HOXA3, HOXC4, HPS3, HPS6, HRH1, HS3ST5, HSD17B10, HSD17B13, HSD3B1, HSD3B2, HSF2, HSF5, HSPA12A, HSPA1B, HSPB3, HSPG2, HTR4, HTR7,
HTRA1, HYAL1, HYLS1, HYPK, IAPP, ICAM4, ID1, ID2, IDI1, IDI2, IFI44, IFIT1B, IFIT3, IFNA10, IFNA16, IFNA17, IFNA21, IFNA4, IFNA7, IFNAR2, IFNB1, IFNE, IFNL1, IFRD1, IFT27,
IFT70B, IFTAP, IGFBP2, IGFL2, IGFL4, IGSF1, IGSF11, IKZF4, IKZF5, IL1RAPL1, IL20RB, IL21, IL26, IL33, IL33R, IL34, IL36G, IL36RN, IL37, IL4, IL5RA, IL6R, IL7, ILK, IMMP2L,
IMPA1, IMPG2, INO80, INTS9, IPCEF1, IPO8, IQCH, IRF9, IRGC, ISL1, ISYNA1, ITGA2, ITGA2B, ITGA4, ITGA7, ITGAV, ITGB1BP2, ITGB3, ITGB7, ITIH6, ITK, ITLN1, ITPKB, ITPRID2, ITPRIPL1,
ITSN2, JAKMIP2, JAZF1, JKAMP, JMJD1C, JMJD6, JTB, KAAG1, KATNAL2, KAZN, KCNA7, KCNAB1, KCNC2, KCND1, KCNIP4, KCNJ15, KCNJ16, KCNJ3, KCNJ8, KCNK17, KCNK2, KCNMB2, KCNN1, KCNN2, KCNQ4,
KCNRG, KCNU1, KCTD13, KDM1B, KDM2B, KDM3B, KDM6A, KIAA1217, KIF3A, KIF7, KIFAP3, KIFBP, KIFC1, KIFC3, KL, KLF14, KLHDC1, KLHDC9, KLHL20, KLHL22, KLHL24, KLHL25, KLHL4, KLHL5, KLK5,
KLKB1, KLRC1, KLRD1, KLRF1, KLRG1, KLRK1, KMT2E, KNL1, KNSTRN, KPNA1, KPNA6, KPNB1, KRAS, KRT18, KRT27, KRT3, KRT31, KRT34, KRT6C, KRT71, KRT78, KRT84, KRTAP10-5, KRTAP19-8, KRTAP2-4,
KRTAP20-3, KRTAP22-2, KRTAP3-1, KRTAP4-12, KRTAP4-5, KRTAP5-8, KRTAP6-3, KRTAP7-1, KRTAP9-3, KRTAP9-4, KRTAP9-8, KRTCAP3, KY, LAMA1, LAMA3, LAMC2, LAMP2, LAMTOR3, LANCL1, LARP1B, LARP4, LCA5L, LCE1E, LCE3D, LCNL1,
LCORL, LDHA, LEAP2, LEF1, LEMD3, LETMD1, LGALS13, LGALS3, LGSN, LHFPL3, LIF, LILRA3, LILRA4, LILRB4, LIMA1, LIMS1, LIMS3, LIN7A, LIN7C, LINC00482, LINC02693, LINC03042, LINC03124, LIPF, LIPI,
LIPM, LMAN1L, LMBRD1, LMO1, LMO4, LMOD1, LNPK, LOC100132146, LOC100132396, LOC100132963, LOC100287718, LOC100329135, LOC100500938, LOC100506144, LOC147670, LOC286238, LOC728460, LONRF1, LPAR4, LPAR6, LPCAT2, LPL, LPP, LRCH2, LRP5L,
LRP8, LRRC1, LRRC10, LRRC23, LRRC41, LRRC4C, LRRC66, LRRC75A, LRRC8B, LRRIQ1, LRRK2, LRRN3, LRRTM1, LRRTM4, LSMEM2, LUC7L3, LURAP1L, LUZP2, LVRN, LYPD1, LYPLA1, LYRM9, LYSMD4, M6PR, MAB21L2,
MACF1, MACROD2, MAD1L1, MAEL, MAGEA10, MAGEA4, MAGEA5P, MAGEB16, MAGEB18, MAGEB6, MAGED1, MAGED2, MAGEE1, MAGEL2, MAIP1, MALSU1, MANEA, MAP10, MAP1B, MAP2, MAP3K3, MAPDA, MAPK10, MAPK14, MAPKAPK2,
MARK2, MARK4, MARVELD2, MAST1, MAST4, MATN1, MB, MBLAC1, MBNL1, MBOAT4, MBP, MCC, MCM9, MED10, MED30, MED7, MEF2C, MEOX1, MEP1A, MEPE, MEST, METTL13, METTL21C, MFAP3, MFAP5,
MFSD11, MGA, MGAT3, MGAT4C, MGC87042, MGST1, MIA2, MICALL2, MICOS10, MICOS13, MID1, MID1IP1, MINDY4, MINK1, MINPP1, MIOX, MIR1915HG, MITF, MIX23, MKNK1, MLANA, MMD, MMP12, MMP2, MMP7,
MMRN1, MMUT, MOB4, MORC1, MORC4, MORF4L2, MOSPD2, MOV10L1, MPEG1, MPP4, MPP7, MPZL2, MRAP2, MRGPRX1, MRGPRX2, MROH2B, MROH7, MRPL10, MRPL13, MRPL17, MRPL19, MRPL3, MRPL33, MRPL51, MRPL54,
MRPS11, MRPS22, MRTO4, MS4A15, MS4A4A, MSANTD3, MSH3, MSH5, MSRA, MSRB1, MSTO1, MTBP, MTHFSD, MTIF2, MTMR2, MTMR6, MTMR8, MTRF1, MTRNR2L5, MTRNR2L6, MTRNR2L7, MTX1, MUC15, MUC7, MUCL1,
MUSTN1, MUTYH, MYEF2, MYF6, MYH15, MYH2, MYH4, MYH8, MYL1, MYLK, MYLK4, MYNN, MYO18A, MYO1A, MYOG, MYOM1, MYOT, MYOZ2, MZB1, NAA11, NAGK, NAPG, NAT1, NAT10, NAXE,
NBAS, NBPF1, NBPF4, NCEH1, NCK1, NCK2, NCKAP1L, NCKIPSD, NCLN, NCOA1, NCOR1, NCR1, NDE1, NDFIP2, NDN, NDST3, NDUFA3, NDUFA5, NDUFA8, NDUFAF2, NDUFB8, NDUFB9, NEB, NEBL, NECAB2,
NECAP2, NECTIN2, NEFH, NEK11, NELFE, NELL1, NET1, NETO1, NEUROD2, NEUROD4, NEUROD6, NFAM1, NFATC4, NFKBIA, NFKBIZ, NFXL1, NFYC, NGEF, NGLY1, NHEJ1, NHLRC2, NHS, NHSL1, NID2, NIF3L1,
NIPAL2, NIPSNAP3B, NLGN4X, NLRC5, NME5, NME9, NMNAT2, NMUR2, NOL3, NOL7, NOL9, NOLC1, NONO, NOTO, NOX1, NOX3, NPAS3, NPAS4, NPAT, NPHS1, NPR3, NPSR1, NPY, NR1D2, NR2F1,
NR5A2, NRBF2, NRDE2, NREP, NRG1, NRXN3, NSFL1C, NT5C3A, NTRK2, NUAK1, NUDC, NUDCD1, NUDCD2, NUDCD3, NUDT17, NUP133, NUP155, NUP43, NUP54, NUP62CL, NXF2, NXF2B, OAS1, OAS3, OBSL1,
OCA2, ODAD2, ODAD4, ODF2L, ODF4, ODR4, OGFOD2, OLA1, OLFM3, OMD, OPCML, OPN1LW, OPRL1, OPRM1, OPRPN, OR10A4, OR11A1, OR2AG1, OR2B3, OR2H2, OR2L2, OR4A5, OR4C13, OR4F13P, OR51E2,
OR51I1, OR52D1, OR52K2, OR52L1, OR56A1, OR5B12, OR5B2, OR6A2, OR9Q1, ORC5, OSBPL10, OSBPL6, OSCAR, OSCP1, OSTC, OVGP1, OVOL2, OXGR1, OXR1, P2RY1, P2RY4, P3H1, PABPC1L2B, PABPC4L, PACC1,
PACRGL, PACSIN2, PAGE1, PAGE2, PAK3, PAK4, PALM2AKAP2, PALMD, PAM, PANK3, PAPPA, PAPPA2, PARK7, PARP16, PASD1, PATE3, PAX1, PBDC1, PBOV1, PBRM1, PCBD1, PCCB, PCDH10, PCDH11X, PCDH15,
PCDH19, PCDHA2, PCDHA9, PCDHAC2, PCDHB5, PCDHB7, PCDHGA2, PCDHGA8, PCED1A, PCGF1, PCSK2, PCYOX1L, PDCL2, PDE1A, PDE4D, PDE4DIP, PDE7B, PDGFD, PDHA1, PDHA2, PDIA4, PDK2, PDLIM4, PDLIM5, PDP1,
PDRG1, PDSS1, PDSS2, PELI1, PEX10, PEX19, PEX2, PEX7, PFKFB1, PFKFB4, PFKM, PGBD1, PGC, PGCKA1, PGGT1B, PGLYRP3, PGM2, PGM3, PGR, PGRMC2, PHACTR1, PHAF1, PHC2, PHF14, PHF24,
PHF6, PHIP, PHLPP2, PHOSPHO2, PHOSPHO2-KLHL23, PHTF1, PI4KB, PIAS1, PIGF, PIGT, PIGU, PIH1D2, PIK3IP1, PIK3R5, PIM2, PINX1, PIP4K2A, PIP4P2, PITX2, PITX3, PIWIL4, PJA1, PKIB, PKLR, PLA2G2F,
PLA2G4A, PLAAT5, PLAC8, PLAC8L1, PLCD4, PLCXD2, PLCXD3, PLEKHB1, PLEKHS1, PLGLB1, PLGLB2, PLPP3, PLPP6, PLPPR1, PLS3, PLXNA3, PMP22, PMPCA, PMS2, PNCK, PNMA8A, PNPLA3, PNPT1, POC1A, POC5,
POLA1, POLD2, POLI, POLQ, POLR2C, POLR2G, POLR2M, POLR3GL, PON1, PON3, POSTN, POTEG, POU2AF2, PPA2, PPARGC1A, PPBP, PPCDC, PPEF1, PPIC, PPIP5K1, PPM1E, PPM1F, PPM1G, PPP1R11, PPP1R12A,
PPP1R17, PPP1R1C, PPP1R21, PPP1R36, PPP1R3C, PPP2R1A, PPP2R2B, PPP2R2C, PPP2R3A, PPP2R3B, PPP2R5E, PPP6C, PPP6R1, PPT2, PPWD1, PRAMEF1, PRAMEF13, PRAMEF14, PRAMEF2, PRAMEF8, PRB2, PRB3, PRDM10, PREX2, PRG3,
PRICKLE2, PRIMPOL, PRKAB1, PRKACB, PRKAG2, PRL, PRLR, PRM1, PROCA1, PROM1, PROS1, PROX1, PRP4K, PRPS1, PRPSAP1, PRR23C, PRR27, PRR32, PRR4, PRRC1, PRRG1, PRRT1, PRRX2, PRSS1, PRSS3,
PSEN1, PSMA4, PSMB11, PSMD10, PSMD2, PSME3IP1, PSMG4, PSTPIP2, PTBP3, PTCHD3, PTGDR, PTGER4, PTGIR, PTGIS, PTH, PTH1R, PTK2, PTMS, PTPN2, PTPN3, PTPN4, PTPRA, PTPRB, PTPRC, PTPRD,
PTPRN, PTS, PTTG1, PTX3, PUDP, PURG, PVRIG, PWWP3B, PXYLP1, PZP, QPCT, QRFPR, QSER1, QTMAN, RAB11A, RAB11FIP1, RAB20, RAB28, RAB29, RAB2B, RAB38, RAB39B, RAB3IP, RABEP1, RABL2A,
RABL2B, RACGAP1, RAD18, RAD21, RAD51AP1, RAD51AP2, RADX, RAF1, RAI2, RANBP17, RAP2C, RAPGEF2, RAPH1, RARA, RASAL2, RASGRP1, RASGRP3, RASSF10, RASSF8, RBFOX1, RBL1, RBL2, RBM15, RBM17, RBM23,
RBM28, RBM47, RBP4, RBP7, RC3H1, RCL1, RCSD1, RDH5, RDM1, RECQL, RECQL5, REDIC1, REG3A, REP15, RERE, RETNLB, REV3L, REXO2, RFC1, RFPL2, RFPL3, RFPL4B, RFX6, RFXAP, RGPD2,
RGPD3, RGS1, RGS13, RGS2, RGS22, RGS4, RGS6, RGS8, RGS9, RHBDD1, RHEX, RHOH, RHOT1, RHOU, RHOXF1, RIMKLB, RIMS2, RIMS3, RIN3, RIPK2, RIPPLY1, RIT2, RMC1, RMDN2, RMI2,
RMND1, RNASE1, RNASE11, RNASE13, RNASEK, RNF103, RNF128, RNF133, RNF145, RNF148, RNF175, RNF182, RNF186, RNF217, RNF4, RNPC3, ROBO1, ROBO4, ROCK1, ROMO1, ROR1, RORA, ROS1, RP1L1, RPAP3,
RPF2, RPL14, RPL15, RPL22, RPL26L1, RPL27A, RPL31, RPL32, RPL34, RPL35A, RPL36, RPL36A, RPL36A-HNRNPH2, RPL39L, RPS12, RPS15A, RPS18, RPS23, RPS6, RPS6KA1, RPS6KA5, RPS6KA6, RPS6KC1, RPSA, RRAGA,
RRAS2, RRP7A, RSAD2, RSBN1, RSPH3, RSPH4A, RSPH9, RSPO2, RTCB, RTKN, RTL6, RTL8B, RTN1, RTN4, RTP3, RUFY3, RUNX1T1, RUSC2, RWDD2B, S100A1, S100PBP, SALL4, SAMD13, SAMD4A, SAMM50,
SAP130, SAP30L, SARDH, SASH3, SATB1, SATB2, SAV1, SBF2, SCAND1, SCAND3, SCD, SCEL, SCG2, SCG3, SCGB1D4, SCGN, SCHIP1, SCN1A, SCN2A, SCN7A, SCN8A, SCNN1A, SCNN1B, SCOC, SCP2,
SCRN1, SCRN3, SDCBP2, SEC13, SEC14L2, SEC61A2, SELENOI, SELENOP, SEM1, SEMA4D, SEMA5B, SENP1, SENP8, SERBP1, SERF2, SERPINB9, SERPINE2, SERPINI1, SERTAD2, SESN2, SEZ6, SF3B4, SF3B6, SFPQ, SFSWAP,
SFT2D1, SFXN4, SGCB, SGCD, SGK1, SGK3, SGMS2, SGO2, SGSH, SGSM3, SH2D3C, SH2D4A, SH3BGR, SH3BP5, SH3D19, SH3GL2, SH3KBP1, SHC3, SHISA2, SHOC1, SHOX, SHROOM1, SI, SIAE, SIAH3,
SIGLEC5, SINHCAF, SIPA1L2, SIRT2, SLAIN2, SLC10A4, SLC12A4, SLC12A5, SLC13A3, SLC13A4, SLC13A5, SLC14A2, SLC16A9, SLC18A2, SLC19A3, SLC22A10, SLC22A5, SLC23A3, SLC24A5, SLC25A21, SLC25A26, SLC25A27, SLC25A32, SLC25A37, SLC26A7,
SLC26A9, SLC2A12, SLC2A3, SLC30A7, SLC30A8, SLC31A1, SLC37A4, SLC38A1, SLC38A4, SLC39A10, SLC39A3, SLC3A2, SLC41A2, SLC41A3, SLC43A3, SLC44A1, SLC44A4, SLC44A5, SLC45A2, SLC4A10, SLC4A3, SLC4A5, SLC4A8, SLC5A12, SLC5A7,
SLC67A1, SLC67A2, SLC6A2, SLC7A11, SLC8A3, SLC8B1, SLC9B2, SLCO1A2, SLCO2B1, SLCO6A1, SLFN11, SLITRK2, SLITRK4, SLURP1, SMAP2, SMARCA1, SMCO3, SMG5, SMO, SMPDL3A, SMU1, SMUG1, SMYD1, SMYD4, SMYD5,
SNAP23, SNRNP27, SNRNP40, SNRNP70, SNRPC, SNRPN, SNX1, SNX12, SNX13, SNX16, SNX17, SNX19, SOCS4, SORBS2, SORT1, SOST, SOX30, SOX6, SP110, SPACA1, SPACA7, SPAG11A, SPAG11B, SPAM1, SPANXN2,
SPARCL1, SPATA12, SPATA24, SPATA31A1, SPATA31C1, SPATA31C2, SPATA31F1, SPATA8, SPATC1L, SPATS1, SPCS2, SPHK2, SPI1, SPIN2B, SPMIP2, SPOCK2, SPOPL, SPPL3, SPRR2E, SPRY1, SPTLC1, SPTSSA, SPTSSB, SPX, SPZ1,
SRBD1, SRGN, SRP19, SRPK2, SRPRB, SRRM4, SRSF11, SRSF5, SRSF7, SRSF8, SSH1, SSNA1, SSR2, SSR3, SSX1, ST18, ST20, ST20-MTHFS, ST6GALNAC3, STAG3L3, STAG3L4, STAP1, STARD10, STARD13, STARD4,
STARD5, STAT3, STH, STIM2, STK26, STK31, STRA6, STRAP, STX1A, STX6, STX7, SUCLG2, SULT1B1, SULT6B1, SUMO1, SUPT6H, SUPV3L1, SUSD1, SUSD4, SUZ12, SV2A, SVBP, SVIL, SWT1, SYBU,
SYCN, SYN2, SYNDIG1L, SYNE1, SYNE2, SYNE4, SYNPO, SYNPO2, SYNPR, SYP, SYT16, SYTL5, SZT2, TADA1, TAF1L, TAF7, TAFA2, TAGLN3, TANGO6, TARP, TAS2R9, TAT, TBC1D17, TBC1D31, TBC1D9B,
TBCE, TBK1, TBX21, TBX22, TBXAS1, TCAF1, TCAF2, TCEAL3, TCEAL9, TCF12, TCF4, TCN1, TCTN2, TDRD3, TDRD5, TDRKH, TECRL, TEKTL1, TENT5B, TENT5D, TERB2, TEX101, TEX14, TEX26, TEX264,
TEX38, TF, TFCP2, TFDP2, TFDP3, TGIF1, TGM2, TGM6, TGM7, THAP1, THBS4, THEMIS, THNSL1, THNSL2, THOC3, THOC6, TIA1, TIAM2, TIGIT, TIMM23, TIMM44, TIMM50, TIMM8A, TINAGL1, TIPE2,
TK1, TLCD4, TLE2, TLL1, TM4SF1, TM4SF18, TMBIM4, TMC5, TMCC1, TMCO5A, TMED4, TMEM100, TMEM101, TMEM126A, TMEM135, TMEM138, TMEM160, TMEM161B, TMEM174, TMEM176B, TMEM185A, TMEM200C, TMEM225, TMEM233, TMEM236,
TMEM243, TMEM252, TMEM255A, TMEM260, TMEM38B, TMEM40, TMEM41A, TMEM47, TMEM52B, TMEM63C, TMEM67, TMEM71, TMEM79, TMOD1, TMOD3, TMPO, TMPRSS11B, TMPRSS11BNL, TMPRSS11F, TMPRSS12, TMPRSS15, TMPRSS5, TMSB4X, TMSB4XP8, TMX1,
TNFAIP8, TNFAIP8L2-SCNM1, TNFRSF10B, TNFRSF17, TNFSF18, TNFSF9, TNKS2, TNMD, TNNC2, TNPO1, TNRC6A, TNS1, TNXB, TOE1, TOGARAM1, TOM1L1, TOMM20, TOMM20L, TOMM70, TOR1AIP2, TP53, TP53AIP1, TP53I3, TP53INP1, TP53RK,
TPM3, TPO, TPRG1, TRAF1, TRAF3IP2, TRAF5, TRAPPC3L, TRIM21, TRIM23, TRIM32, TRIM39-RPP21, TRIM49D2, TRIM61, TRIM68, TRIML1, TRMT10B, TRMT10C, TRMT44, TRMT6, TRPC4, TRPM3, TRPM8, TSBP1, TSC22D3, TSEN15,
TSLIG3C, TSPAN12, TSPAN18, TSPOAP1, TSPYL2, TSPYL5, TSSK3, TSSK4, TTC3, TTC39B, TTC4, TTC8, TTPA, TTYH1, TUBA1B, TUBAL3, TXK, TXLNA, TXNDC15, TXNL1, TYR, TYW2, UACA, UBA1, UBA3,
UBALD2, UBASH3A, UBE2C, UBE2E2, UBE2F, UBE2G2, UBE2NL, UBE2Q2, UBE2U, UBE3D, UBL3, UBL4B, UBLCP1, UBQLN3, UBQLNL, UBR2, UBTD2, UBXN4, UCK2, UFD1, UGCG, UGT1A10, UGT1A4, UGT2A1, UGT2B7,
UGT3A2, UHMK1, UMPS, UNC13B, UNC50, UNC5CL, UPF3A, UQCC1, UQCRB, UQCRC1, UROC1, USE1, USF1, USH1C, USP13, USP20, USP45, USP50, USP6, USP6NL, UXT, VAMP4, VBP1, VCX, VCX3A,
VCX3B, VCY, VCY1B, VEPH1, VGF, VGLL2, VIP, VIPAS39, VIPR2, VKORC1L1, VN1R10P, VNN2, VOPP1, VPS13A, VPS45, VPS8, VRK2, VSIG1, VWA3A, VWA5A, VWC2L, WARS2, WASF1, WASF3, WASHC2A,
WBP1, WBP11, WDR20, WDR3, WDR35, WDR36, WDR44, WDR62, WDR74, WDR83, WFDC13, WFDC5, WHAMM, WIPF2, WNK3, WNT16, WNT2B, WRN, XIRP2, XPC, XPNPEP3, XRCC5, XRCC6, YARS1, YEATS4,
YIF1B, YTHDC2, YWHAH-AS1, ZBED2, ZBTB1, ZBTB17, ZBTB20, ZBTB26, ZBTB7C, ZBTB9, ZC3H13, ZC3H14, ZC3HC1, ZC4H2, ZCCHC17, ZCCHC4, ZDHHC1, ZDHHC16, ZDHHC6, ZDHHC9, ZFAND1, ZFAND4, ZFHX3, ZFP1, ZFPL1,
ZFYVE26, ZGRF1, ZIM2, ZKSCAN7, ZMAT1, ZMAT2, ZMAT4, ZMYM3, ZMYND11, ZNF154, ZNF155, ZNF16, ZNF169, ZNF175, ZNF18, ZNF19, ZNF195, ZNF214, ZNF219, ZNF229, ZNF253, ZNF268, ZNF274, ZNF275, ZNF30,
ZNF311, ZNF329, ZNF33A, ZNF354C, ZNF358, ZNF366, ZNF414, ZNF419, ZNF420, ZNF429, ZNF43, ZNF432, ZNF438, ZNF439, ZNF462, ZNF470, ZNF490, ZNF518B, ZNF556, ZNF568, ZNF571, ZNF596, ZNF597, ZNF610, ZNF616,
ZNF624, ZNF654, ZNF680, ZNF683, ZNF689, ZNF707, ZNF765, ZNF770, ZNF772, ZNF773, ZNF776, ZNF782, ZNF80, ZNF814, ZNF830, ZNF84, ZNHIT6, ZPBP, ZPBP2, ZPLD1, ZRANB1, ZSCAN18, ZSCAN2, ZSCAN30, ZSCAN32,
ZXDA

Gene set: GATA1 (human)
